Organism: Mus musculus
Source: miEAA, miRTarBase mature

microRNAs (9):
- mmu-miR-34a-5p
- mmu-miR-34c-5p
- mmu-miR-449c-5p
- mmu-miR-449a-5p
- mmu-miR-331-3p
- mmu-miR-449b
- mmu-miR-34b-5p
- mmu-miR-3069-5p
- mmu-miR-546

microRNA set: Mrm3
